GO term: GTP cyclohydrolase I activity
Species: Candida tropicalis MYA-3404
Database: Gene Ontology annotations
Description: Catalysis of the reaction: GTP + H2O = 7,8-dihydroneopterin 3'-triphosphate + formate + H+.
Identifier: GO:0003934
Parent terms: is a GTP cyclohydrolase activity
Aspect: molecular function
Evidence codes: IEA electronic annotation

Genes annotated directly (1):
- CTRG_06075 (GTP cyclohydrolase I): enables, IEA
